Organism: Homo sapiens
Source: Enrichr library Rare Diseases AutoRIF Gene Lists
Set type: genes associated with a disease
Resource: https://amp.pharm.mssm.edu/geneshot/

Genes (80):
- BCL2 (BCL2 apoptosis regulator)
- ITCH (itchy E3 ubiquitin protein ligase)
- BTD (biotinidase)
- HBA1 (hemoglobin subunit alpha 1)
- CD55 (CD55 molecule (Cromer blood group))
- GATA2 (GATA binding protein 2)
- BAD (BCL2 associated agonist of cell death)
- CD19 (CD19 molecule)
- CRP (C-reactive protein)
- HLA-B (major histocompatibility complex, class I, B)
- FES (FES proto-oncogene, tyrosine kinase)
- VDR (vitamin D receptor)
- AGA (aspartylglucosaminidase)
- CD28 (CD28 molecule)
- ACR (acrosin)
- TBX21 (T-box transcription factor 21)
- CTLA4 (cytotoxic T-lymphocyte associated protein 4)
- HLA-A (major histocompatibility complex, class I, A)
- IL10 (interleukin 10)
- SMARCAL1 (SNF2 related chromatin remodeling annealing helicase 1)
- HLA-DRB1 (major histocompatibility complex, class II, DR beta 1)
- AIRE (autoimmune regulator)
- HRC (histidine rich calcium binding protein)
- TTR (transthyretin)
- FOXP3 (forkhead box P3)
- MAL (mal, T cell differentiation protein (MAL blood group))
- CD34 (CD34 molecule)
- PIR (pirin)
- C5 (complement C5)
- SCT (secretin)
- MARS1 (methionyl-tRNA synthetase 1)
- TP53 (tumor protein p53)
- MYC (MYC proto-oncogene, bHLH transcription factor)
- LPL (lipoprotein lipase)
- ADAMTS13 (ADAM metallopeptidase with thrombospondin type 1 motif 13)
- HLA-DQB1 (major histocompatibility complex, class II, DQ beta 1)
- C3 (complement C3)
- TPO (thyroid peroxidase)
- CAST (calpastatin)
- HP (haptoglobin)
- MPL (MPL proto-oncogene, thrombopoietin receptor)
- CAD (carbamoyl-phosphate synthetase 2, aspartate transcarbamylase, and dihydroorotase)
- ARC (activity regulated cytoskeleton associated protein)
- CD40 (CD40 molecule)
- MAGT1 (magnesium transporter 1)
- STRADA (STE20 related adaptor alpha)
- TPP2 (tripeptidyl peptidase 2)
- CD27 (CD27 molecule)
- F8 (coagulation factor VIII)
- MYB (MYB proto-oncogene, transcription factor)
- CCR7 (C-C motif chemokine receptor 7)
- CD5 (CD5 molecule)
- CD4 (CD4 molecule)
- ABCG5 (ATP binding cassette subfamily G member 5)
- VWF (von Willebrand factor)
- KRAS (KRas proto-oncogene, GTPase)
- CIC (capicua transcriptional repressor)
- ABO (ABO, alpha 1-3-N-acetylgalactosaminyltransferase and alpha 1-3-galactosyltransferase)
- FAS (Fas cell surface death receptor)
- CD69 (CD69 molecule)
- FGF2 (fibroblast growth factor 2)
- NODAL (nodal growth differentiation factor)
- NCAM1 (neural cell adhesion molecule 1)
- FANCD2 (FA complementation group D2)
- RET (ret proto-oncogene)
- ADA (adenosine deaminase)
- MCC (MCC regulator of Wnt signaling pathway)
- STAT3 (signal transducer and activator of transcription 3)
- CD59 (CD59 molecule (CD59 blood group))
- IDE (insulin degrading enzyme)
- MARCO (macrophage receptor with collagenous structure)
- CD79A (CD79a molecule)
- FANCA (FA complementation group A)
- POLE (DNA polymerase epsilon, catalytic subunit)
- ABCG8 (ATP binding cassette subfamily G member 8)
- CD52 (CD52 molecule)
- OAT (ornithine aminotransferase)
- TNF (tumor necrosis factor)
- LRBA (LPS responsive beige-like anchor protein)
- EFS (embryonal Fyn-associated substrate)

Gene set: Evans syndrome
